Phenotype: Decreased circulating inhibin B concentration
Species: Homo sapiens
Database: Human Phenotype Ontology gene annotations
Description: The concentration of inhibin B in the blood circulation is below the lower limit of normal.
Identifier: HP:0031100
Parent terms: is a Abnormal circulating inhibin B concentration

Genes with this phenotype in their diseases (6):
- NDN (necdin, MAGE family member): Prader-Willi syndrome due to paternal deletion of 15q11q13 type 2 (ORPHA:177904, occasional); Prader-Willi syndrome due to paternal deletion of 15q11q13 type 1 (ORPHA:177901, occasional); Prader-Willi syndrome due to maternal uniparental disomy of chromosome 15 (ORPHA:98754, occasional)
- OCA2 (OCA2 melanosomal transmembrane protein): Prader-Willi syndrome due to paternal deletion of 15q11q13 type 2 (ORPHA:177904, occasional); Prader-Willi syndrome due to paternal deletion of 15q11q13 type 1 (ORPHA:177901, occasional); Prader-Willi syndrome due to maternal uniparental disomy of chromosome 15 (ORPHA:98754, occasional)
- MAGEL2 (MAGE family member L2): Prader-Willi syndrome due to paternal deletion of 15q11q13 type 2 (ORPHA:177904, occasional); Prader-Willi syndrome due to paternal deletion of 15q11q13 type 1 (ORPHA:177901, occasional); Prader-Willi syndrome due to maternal uniparental disomy of chromosome 15 (ORPHA:98754, occasional)
- XRCC2 (X-ray repair cross complementing 2): premature ovarian failure 17 (OMIM:619146, 1/1)
- POR (cytochrome p450 oxidoreductase): Congenital adrenal hyperplasia due to cytochrome P450 oxidoreductase deficiency (ORPHA:95699, occasional)
- SNRPN (small nuclear ribonucleoprotein polypeptide N): Prader-Willi syndrome due to paternal deletion of 15q11q13 type 2 (ORPHA:177904, occasional); Prader-Willi syndrome due to paternal deletion of 15q11q13 type 1 (ORPHA:177901, occasional); Prader-Willi syndrome due to maternal uniparental disomy of chromosome 15 (ORPHA:98754, occasional)
